GO term: UFM1-modified protein reader activity
Species: Dictyostelium discoideum
Database: Gene Ontology annotations
Description: A molecular adaptor recognizes and binds a target protein containing a UFM1 modification and brings the target protein into contact with another protein to allow those proteins to function in a coordinated way.
Identifier: GO:0141185
Synonyms: UFM1 modified protein reader activity; UFM1-dependent protein binding
Parent terms: is a ubiquitin-like protein reader activity
Aspect: molecular function
Evidence codes: IBA biological aspect of ancestor

Genes annotated directly (2):
- DDB_G0272911 (hypothetical protein): enables, IBA
- DDB_G0272933 (hypothetical protein): enables, IBA
